GO term: short-chain fatty acyl-CoA dehydrogenase activity
Species: Homo sapiens
Database: Gene Ontology annotations
Description: Catalysis of the reaction: a short-chain 2,3-saturated fatty acyl-CoA + H+ + oxidized [electron-transfer flavoprotein] = a short-chain (2E)-enoyl-CoA + reduced [electron-transfer flavoprotein]. A short-chain fatty acid has an aliphatic tail containing fewer than 6 carbons.
Identifier: GO:0016937
Synonyms: short-chain acyl CoA dehydrogenase; short-chain-acyl-CoA dehydrogenase activity
Parent terms: is a acyl-CoA dehydrogenase activity
Child terms with annotated genes: short-chain 2-methyl fatty acyl-CoA dehydrogenase activity (2); 3-methylbutanoyl-CoA dehydrogenase activity (1)
Aspect: molecular function
Evidence codes: EXP inferred from experiment; IBA biological aspect of ancestor; IDA direct assay; IEA electronic annotation; ISS sequence or structural similarity

Genes annotated directly (5):
- ACADM (acyl-CoA dehydrogenase medium chain): enables, IEA
- IVD (isovaleryl-CoA dehydrogenase): enables, IEA
- ACAD8 (acyl-CoA dehydrogenase family member 8): enables, IEA
- ACADSB (acyl-CoA dehydrogenase short/branched chain): enables, IDA PMID:7698750; IEA
- ACADS (acyl-CoA dehydrogenase short chain): enables, EXP PMID:21237683; IEA; ISS; IBA
